Organism: Nakaseomyces glabratus CBS 138
Source: Gene Ontology annotations
Aspect: molecular function
Evidence codes: IEA electronic annotation

Genes annotated directly: enables, IEA (7):
CAGL0A04279g, CAGL0E06446g, CAGL0F08327g, CAGL0H02365g, CAGL0H08085g, CAGL0K11506g, CAGL0K12408g

Further genes annotated to more specific terms (90):
CAGL0A01177g, CAGL0A02090g, CAGL0A04301g, CAGL0C01507g, CAGL0C01925g, CAGL0C04499g, CAGL0C05269g, CAGL0C05423g, CAGL0C05533g, CAGL0D01320g, CAGL0D02464g, CAGL0D03234g, CAGL0D05610g, CAGL0E02321g, CAGL0E02585g, CAGL0E03520g, CAGL0E05654g, CAGL0E06556g, CAGL0F03223g, CAGL0F05973g, CAGL0F06809g, CAGL0F08173g, CAGL0G00374g, CAGL0G03091g, CAGL0G03311g,
CAGL0G04719g, CAGL0G05610g, CAGL0H03355g, CAGL0H03575g, CAGL0H03641g, CAGL0H04389g, CAGL0H04411g, CAGL0H05049g, CAGL0H05885g, CAGL0H06149g, CAGL0H07667g, CAGL0I02222g, CAGL0I04048g, CAGL0I07931g, CAGL0I09064g, CAGL0I09636g, CAGL0J02134g, CAGL0J03256g, CAGL0J03652g, CAGL0J04246g, CAGL0J04356g, CAGL0J04928g, CAGL0J07040g, CAGL0J09526g, CAGL0J10736g,
CAGL0K00297g, CAGL0K00935g, CAGL0K01331g, CAGL0K02035g, CAGL0K02959g, CAGL0K06875g, CAGL0K06941g, CAGL0L04180g, CAGL0L04422g, CAGL0L05874g, CAGL0L08514g, CAGL0L10120g, CAGL0L12606g, CAGL0M02959g, CAGL0M05159g, CAGL0M05577g, CAGL0M06765g, CAGL0M07513g, CAGL0M10956g, CAGL0M11220g, CAGL0M11638g, CNA1, FBP1, INP53, MET22,
NUC1, PDE2, PHO8, PLB1, PLB2, PMU1, PMU2, PMU3, POP2, PPH21, RPR1, SER2, SOL2, TRL1, UTR4

GO term: hydrolase activity, acting on ester bonds
Catalysis of the hydrolysis of any ester bond.
Identifier: GO:0016788
Synonyms: esterase activity
Parent terms: is a hydrolase activity
Child terms with annotated genes: single-stranded DNA endonuclease activity (3); exonuclease activity (16); lipase activity (7); DNA endonuclease activity, producing 3'-phosphomonoesters (1); RNA endonuclease activity producing 5'-phosphomonoesters, hydrolytic mechanism (7); double-stranded RNA-specific ribonuclease activity (4); phosphoric ester hydrolase activity (52); carboxylic ester hydrolase activity (10); double-stranded DNA endonuclease activity (1)
